Charcot-Marie-Tooth disease type 2T
Homo sapiens, GenCC gene-disease validity submissions

Identifier: MONDO:0044640

Genes (1):
- MME (membrane metalloendopeptidase): definitive (autosomal recessive, ClinGen) PMID:8392520 PMID:19084065; supportive (autosomal recessive, Orphanet) PMID:26991897
